Organism: Homo sapiens
Source: ChEA3, Enrichr query co-occurrence library
Content: the 300 genes that most often appear with the factor in gene lists submitted for enrichment analysis

Co-occurring genes (299):
NCOA3, EPRS1, POLR1B, HNRNPU, BHLHE40, TRAF3, PDPK1, BCLAF1, XPO1, MBNL1, HOOK2, SLC38A2, POLR1G, MATR3, NIPBL, USP1, HHAT, FUBP1, LRIG1, CTDSP2, LCOR, DHX15, COLEC11, HOOK1, JUN,
DDR2, PXDN, CHD9, NUP153, SMC3, EGR1, PKN2, TRIM33, ARID5B, SRCAP, SERBP1, CHD6, SP3, DDX21, RBM39, ZNF148, AHCTF1, SFPQ, KPNB1, TBL1XR1, CREB1, PITRM1, ERBIN, MYC, SRSF10,
IVNS1ABP, RB1CC1, SMG1, MED13, MGAM, WNK1, EIF6, NR3C1, NEK7, CLIC4, PIK3R1, TNPO1, PRP4K, PHIP, SCAF11, BPTF, BTAF1, ZNF292, JMJD1C, PPP1R12A, MRPS7, INSL6, PMEPA1, GNPDA1, ARHGAP12,
PDS5A, CHD1, PHF3, CDK6, HSPA8, YY1, FEM1C, PUM2, DEK, ARID2, CSE1L, DMTF1, CEP350, ARID1A, CAND1, MYCBP2, GPBP1, KIF5B, SRSF11, LPP, MRPS12, SOS1, ARHGAP5, PIGU, PRNP,
SMC4, MCM2, PNISR, MBD1, SRSF1, HECTD1, PTEN, ZMYM2, AZIN1, OGA, NUCKS1, PTBP2, PTP4A2, DNPEP, SLC38A1, NAP1L1, SMARCA5, OSBPL8, ROCK2, IRF2BP2, CD2AP, ZFP36L1, RASA1, NCOA2, BBX,
HNRNPA2B1, BAZ2B, RBM25, KTN1, WAPL, SYNCRIP, PRRC2C, FLNB, EIF5, GDNF, PUM1, LRPPRC, EIF4G2, LARP4, STAG2, ATRX, AFF4, HIF1A, KLF6, CSDE1, OTUD4, TMPO, UBR5, ZMYM4, PKN1,
SENP6, AURKB, RANBP2, SF3B1, CLTC, MIER1, TAOK1, TCF7L2, FNDC3B, DDX3X, ARID4B, SMAD2, FOXP1, EEA1, RBM26, MTDH, WDR26, QSER1, ZNHIT6, UBE3A, ZMYND11, NR1D2, BRWD1, JARID2, CHD7,
ATM, HSP90AA1, NOP58, CISD2, RERE, CHD2, NPM1, NRIP1, CCND1, RTN4, YWHAZ, PRKACB, TCF12, SIRT1, USP34, DST, ZRANB2, UTRN, SRSF3, ARHGAP21, NUCLEOLIN, RBBP4, CEBPZ, USP47, EPC1,
NFAT5, DICER1, RICTOR, SMARCC1, GTPBP4, CUL3, MCL1, NFIB, CNOT2, PAPOLA, ARRDC3, TPR, CAPRIN1, LUC7L3, FOXN2, TOP1, HNRNPR, ROCK1, AHNAK, ASH1L, DDX5, VIM, PRKCSH, WDR43, UPF2,
DUSP6, SLMAP, PABPC1, ZEB2, TEAD1, HSPA4, MAP3K1, UGCG, PCF11, FOXO3, ATP13A3, MEX3C, MAN1A2, ANKRD12, DUSP12, PRPF40A, PPP1CB, PIK3C2A, FYN, TSC22D2, IPO7, PICALM, CPSF6, FNDC3A, CAMK2D,
PRPF38B, ITM2C, BAZ1A, FOXJ3, OXR1, EFNA2, ZFHX3, TFAM, MACF1, RBPJ, EDEM3, REV3L, ANKRD17, GADD45A, MAT2A, USP9X, DDIT4, AKAP11, MBNL2, ZNF644, RBMS1, LMO4, KMT2C, INTS6, NAA15,
NMD3, RBBP6, SRSF7, DYRK1A, PCMTD1, FXR1, NUFIP2, ZFR, RO60, SLC39A10, MED13L, SBNO1, PTK2, KLF9, FRYL, REEP3, RREB1, FANCA, XRN2, SETD2, ZFX, SP1, SLF2, MYH9

Transcription factor: ZZZ3 (zinc finger ZZ-type containing 3)
